Organism: Mus musculus
Source: miEAA, TransmiR Transcription factors precursor

microRNAs (378):
mmu-let-7i mmu-mir-101a mmu-mir-101c mmu-mir-103-1 mmu-mir-103-2 mmu-mir-107 mmu-mir-1190 mmu-mir-1191b mmu-mir-1199 mmu-mir-12180 mmu-mir-12187 mmu-mir-12188 mmu-mir-12194 mmu-mir-12197 mmu-mir-12200 mmu-mir-12202 mmu-mir-12203 mmu-mir-12205 mmu-mir-1247 mmu-mir-1249 mmu-mir-126a mmu-mir-1271 mmu-mir-128-1 mmu-mir-1291 mmu-mir-1306
mmu-mir-135b mmu-mir-140 mmu-mir-146b mmu-mir-148a mmu-mir-149 mmu-mir-151 mmu-mir-153 mmu-mir-155 mmu-mir-15a mmu-mir-16-1 mmu-mir-1839 mmu-mir-1843a mmu-mir-1843b mmu-mir-185 mmu-mir-186 mmu-mir-1892 mmu-mir-1893 mmu-mir-1895 mmu-mir-1898 mmu-mir-1901 mmu-mir-1902 mmu-mir-1904 mmu-mir-1907 mmu-mir-1927 mmu-mir-1929
mmu-mir-1930 mmu-mir-1931 mmu-mir-1933 mmu-mir-1936 mmu-mir-1938 mmu-mir-193a mmu-mir-1943 mmu-mir-1946b mmu-mir-1947 mmu-mir-1948 mmu-mir-1950 mmu-mir-1951 mmu-mir-1955 mmu-mir-1958 mmu-mir-1960 mmu-mir-1962 mmu-mir-1966 mmu-mir-1967 mmu-mir-1968 mmu-mir-1970b mmu-mir-1970c mmu-mir-1981 mmu-mir-1982 mmu-mir-1b mmu-mir-203
mmu-mir-203b mmu-mir-204 mmu-mir-207 mmu-mir-218-2 mmu-mir-219a-1 mmu-mir-219c mmu-mir-21b mmu-mir-23b mmu-mir-24-1 mmu-mir-26a-1 mmu-mir-26b mmu-mir-27b mmu-mir-2861 mmu-mir-28a mmu-mir-3058 mmu-mir-3060 mmu-mir-3062 mmu-mir-3063 mmu-mir-3066 mmu-mir-3067 mmu-mir-3076 mmu-mir-3077 mmu-mir-3081 mmu-mir-3083 mmu-mir-3083b
mmu-mir-3084-1 mmu-mir-3084-2 mmu-mir-3086 mmu-mir-3087 mmu-mir-3092 mmu-mir-3094 mmu-mir-3095 mmu-mir-3097 mmu-mir-3098 mmu-mir-30c-1 mmu-mir-30e mmu-mir-3101 mmu-mir-3103 mmu-mir-3104 mmu-mir-3106 mmu-mir-3108 mmu-mir-3112 mmu-mir-32 mmu-mir-320 mmu-mir-326 mmu-mir-33 mmu-mir-331 mmu-mir-339 mmu-mir-340 mmu-mir-342
mmu-mir-343 mmu-mir-346 mmu-mir-3473c mmu-mir-3473e mmu-mir-3473f mmu-mir-3473g mmu-mir-3474 mmu-mir-34b mmu-mir-34c mmu-mir-3569 mmu-mir-3572 mmu-mir-3618 mmu-mir-3960 mmu-mir-3967 mmu-mir-3971 mmu-mir-423 mmu-mir-449a mmu-mir-449b mmu-mir-449c mmu-mir-466q mmu-mir-486a mmu-mir-486b mmu-mir-489 mmu-mir-491 mmu-mir-505
mmu-mir-5098 mmu-mir-5101 mmu-mir-5104b mmu-mir-5113 mmu-mir-5122 mmu-mir-5123 mmu-mir-5125 mmu-mir-5126 mmu-mir-5128 mmu-mir-5129 mmu-mir-5130 mmu-mir-5131 mmu-mir-5132 mmu-mir-5133 mmu-mir-5134 mmu-mir-5135 mmu-mir-551b mmu-mir-5615-1 mmu-mir-5616 mmu-mir-5617 mmu-mir-5618 mmu-mir-5619 mmu-mir-5623 mmu-mir-5624 mmu-mir-5709
mmu-mir-5710 mmu-mir-574 mmu-mir-598 mmu-mir-6236 mmu-mir-6241 mmu-mir-6353 mmu-mir-6369 mmu-mir-6371 mmu-mir-6374 mmu-mir-6391 mmu-mir-6394 mmu-mir-6399 mmu-mir-6403 mmu-mir-6407 mmu-mir-6418 mmu-mir-652 mmu-mir-653 mmu-mir-6538 mmu-mir-6539 mmu-mir-6541 mmu-mir-6546 mmu-mir-664 mmu-mir-672 mmu-mir-678 mmu-mir-686
mmu-mir-687 mmu-mir-6896 mmu-mir-6897 mmu-mir-6898 mmu-mir-6900 mmu-mir-6901 mmu-mir-6904 mmu-mir-6905 mmu-mir-6906 mmu-mir-6907 mmu-mir-6911 mmu-mir-6913 mmu-mir-6914 mmu-mir-6915 mmu-mir-6916 mmu-mir-6917 mmu-mir-6919 mmu-mir-692-2 mmu-mir-692-3 mmu-mir-6920 mmu-mir-6925 mmu-mir-6926 mmu-mir-6928 mmu-mir-6929 mmu-mir-693
mmu-mir-6931 mmu-mir-6933 mmu-mir-6934 mmu-mir-6936 mmu-mir-6939 mmu-mir-694 mmu-mir-6940 mmu-mir-6941 mmu-mir-6942 mmu-mir-6944 mmu-mir-6947 mmu-mir-6948 mmu-mir-695 mmu-mir-6951 mmu-mir-6952 mmu-mir-6955 mmu-mir-6958 mmu-mir-6959 mmu-mir-6960 mmu-mir-6962 mmu-mir-6964 mmu-mir-6965 mmu-mir-6970 mmu-mir-6971 mmu-mir-6973b
mmu-mir-6984 mmu-mir-6986 mmu-mir-6989 mmu-mir-6991 mmu-mir-6993 mmu-mir-6994 mmu-mir-6995 mmu-mir-6996 mmu-mir-6997 mmu-mir-6998 mmu-mir-6999 mmu-mir-700 mmu-mir-7000 mmu-mir-7004 mmu-mir-7006 mmu-mir-7008 mmu-mir-701 mmu-mir-7012 mmu-mir-7013 mmu-mir-7015 mmu-mir-7016 mmu-mir-7019 mmu-mir-7021 mmu-mir-7024 mmu-mir-7026
mmu-mir-7027 mmu-mir-7028 mmu-mir-7029 mmu-mir-7030 mmu-mir-7031 mmu-mir-7032 mmu-mir-7033 mmu-mir-7036a mmu-mir-7036b mmu-mir-7037 mmu-mir-7038 mmu-mir-7039 mmu-mir-7041 mmu-mir-7042 mmu-mir-7044 mmu-mir-7047 mmu-mir-7049 mmu-mir-7054 mmu-mir-7056 mmu-mir-7057 mmu-mir-706 mmu-mir-7061 mmu-mir-7063 mmu-mir-7065 mmu-mir-7068
mmu-mir-7069 mmu-mir-707 mmu-mir-7070 mmu-mir-7071 mmu-mir-7074 mmu-mir-7075 mmu-mir-7077 mmu-mir-7078 mmu-mir-708 mmu-mir-7081 mmu-mir-7083 mmu-mir-7085 mmu-mir-7087 mmu-mir-7089 mmu-mir-709 mmu-mir-7090 mmu-mir-7115 mmu-mir-7117 mmu-mir-7118 mmu-mir-7119 mmu-mir-718 mmu-mir-719 mmu-mir-721 mmu-mir-7212 mmu-mir-7219
mmu-mir-7226 mmu-mir-7231 mmu-mir-7235 mmu-mir-7236 mmu-mir-7237 mmu-mir-7243 mmu-mir-744 mmu-mir-7578 mmu-mir-760 mmu-mir-762 mmu-mir-763 mmu-mir-7647 mmu-mir-7648 mmu-mir-7650 mmu-mir-7651 mmu-mir-7654 mmu-mir-7655 mmu-mir-7657 mmu-mir-7658 mmu-mir-7659 mmu-mir-7663 mmu-mir-7665 mmu-mir-7666 mmu-mir-7667 mmu-mir-7670
mmu-mir-7672 mmu-mir-7674 mmu-mir-7675 mmu-mir-7677 mmu-mir-7682 mmu-mir-7687 mmu-mir-7a-1 mmu-mir-804 mmu-mir-8092 mmu-mir-8097 mmu-mir-8098 mmu-mir-8101 mmu-mir-8102 mmu-mir-8104 mmu-mir-8105 mmu-mir-8107 mmu-mir-8108 mmu-mir-8109 mmu-mir-8112 mmu-mir-8118 mmu-mir-8120 mmu-mir-873a mmu-mir-876 mmu-mir-877 mmu-mir-879
mmu-mir-9-2 mmu-mir-9-3 mmu-mir-9b-3

microRNA set: Kmt2b
